Phenotype: decreased cellular glycerol level
Species: Schizosaccharomyces pombe
Database: PomBase single-locus phenotype annotations
Description: A cell phenotype observed in the vegetative growth phase of the life cycle in which the amount of glycerol measured in a cell is lower than normal.
Identifier: FYPO:0002812
Synonyms: decreased cellular glycerol level during vegetative growth; reduced cellular glycerol level
Parent terms: is a decreased level of substance in cell during vegetative growth
Child terms with annotated genes: decreased cellular glycerol level during cellular response to salt stress (2); decreased cellular glycerol level during cellular response to non-ionic osmotic stress (2)

Genes whose perturbation gives this phenotype (1):
- gpd1 (glycerol-3-phosphate dehydrogenase Gpd1): gpd1delta (deletion, Substance quantification) PMID:8825100

Further genes annotated to more specific terms (2):
wis1, pab1
